Organism: Mus musculus
Source: singleCellBase
Tissue: Yolk sac

Markers, PMID 33207205 (3):
- Epor (erythropoietin receptor)
- Gata1 (GATA binding protein 1)
- Klf1 (Kruppel-like transcription factor 1 (erythroid))

Cell type: Primitive and definitive erythroid cells, Yolk sac
Papers: Requisite Chromatin Remodeling for Myeloid and Erythroid Lineage Differentiation from Erythromyeloid Progenitors
